Pathway: Activation of G protein gated Potassium channels
Species: Rattus norvegicus
Database: Reactome, Enrichment Map gene sets
Identifier: 10185843
Note: members projected from human orthologs

Genes (26):
- Gabbr1 (gamma-aminobutyric acid type B receptor subunit 1)
- Gabbr2 (gamma-aminobutyric acid type B receptor subunit 2)
- Gnb1 (G protein subunit beta 1)
- Gnb2 (G protein subunit beta 2)
- Gnb3 (G protein subunit beta 3)
- Gnb4 (G protein subunit beta 4)
- Gnb5 (G protein subunit beta 5)
- Gng10-ps1 (G protein subunit gamma 10, pseudogene 1)
- Gng11 (G protein subunit gamma 11)
- Gng12 (G protein subunit gamma 12)
- Gng3 (G protein subunit gamma 3)
- Gng4 (G protein subunit gamma 4)
- Gng5 (G protein subunit gamma 5)
- Gng7 (G protein subunit gamma 7)
- Gng8 (G protein subunit gamma 8)
- Gngt1 (G protein subunit gamma transducin 1)
- Kcnj10 (potassium inwardly-rectifying channel, subfamily J, member 10)
- Kcnj12 (potassium inwardly-rectifying channel, subfamily J, member 12)
- Kcnj15 (potassium inwardly-rectifying channel, subfamily J, member 15)
- Kcnj16 (potassium inwardly-rectifying channel, subfamily J, member 16)
- Kcnj2 (potassium inwardly-rectifying channel, subfamily J, member 2)
- Kcnj3 (potassium inwardly-rectifying channel, subfamily J, member 3)
- Kcnj4 (potassium inwardly-rectifying channel, subfamily J, member 4)
- Kcnj5 (potassium inwardly-rectifying channel, subfamily J, member 5)
- Kcnj6 (potassium inwardly-rectifying channel, subfamily J, member 6)
- Kcnj9 (potassium inwardly-rectifying channel, subfamily J, member 9)
